Taurodontia
Homo sapiens, Human Phenotype Ontology gene annotations

Increased volume of dental pulp of permanent molar characterized by a crown body-root ratio equal or larger than 1:1 or an elongated pulp chambers and apical displacement of the bifurcation or trifurcation of the roots.

Identifier: HP:0000679
Synonyms: Taurodont; Taurodontism
Parent terms: is a Abnormal dental pulp morphology; is a Abnormal dental root morphology; is a Abnormal permanent molar morphology

Genes with this phenotype in their diseases (55):
- TP63 (tumor protein p63): Rapp-Hodgkin syndrome (OMIM:129400, 1/1); EEC syndrome (ORPHA:1896, very frequent)
- GALNT3 (polypeptide N-acetylgalactosaminyltransferase 3): tumoral calcinosis, hyperphosphatemic, familial, 1 (OMIM:211900)
- TGFA (transforming growth factor alpha): Oligodontia (ORPHA:99798, occasional)
- CPLX1 (complexin 1): Wolf-Hirschhorn syndrome (ORPHA:280, frequent)
- FGF3 (fibroblast growth factor 3): Otodental syndrome (ORPHA:2791, frequent)
- RTEL1 (regulator of telomere elongation helicase 1): Dyskeratosis congenita (ORPHA:1775, frequent)
- TERC (telomerase RNA component): Dyskeratosis congenita (ORPHA:1775, frequent)
- PIGG (phosphatidylinositol glycan anchor biosynthesis class G (EMM blood group)): Wolf-Hirschhorn syndrome (ORPHA:280, frequent)
- TYMS (thymidylate synthetase): Dyskeratosis congenita (ORPHA:1775, frequent)
- MSX1 (msh homeobox 1): Oligodontia (ORPHA:99798, occasional)
- NPM1 (nucleophosmin 1): Dyskeratosis congenita (ORPHA:1775, frequent)
- CHD3 (chromodomain helicase DNA binding protein 3): Snijders Blok-Campeau syndrome (OMIM:618205, 1/35)
- NOP10 (NOP10 ribonucleoprotein): Dyskeratosis congenita (ORPHA:1775, frequent)
- LETM1 (leucine zipper and EF-hand containing transmembrane protein 1): Wolf-Hirschhorn syndrome (ORPHA:280, frequent)
- IFT52 (intraflagellar transport 52): Cranioectodermal dysplasia (ORPHA:1515, occasional)
- OCRL (OCRL inositol polyphosphate-5-phosphatase): Oculocerebrorenal syndrome of Lowe (ORPHA:534, occasional)
- WNT10A (Wnt family member 10A): Oligodontia (ORPHA:99798, occasional)
- C1R (complement C1r): Periodontal Ehlers-Danlos syndrome (ORPHA:75392, occasional)
- TINF2 (TERF1 interacting nuclear factor 2): Dyskeratosis congenita (ORPHA:1775, frequent)
- WDR35 (WD repeat domain 35): Cranioectodermal dysplasia (ORPHA:1515, occasional)
- PEX6 (peroxisomal biogenesis factor 6): Deafness-enamel hypoplasia-nail defects syndrome (ORPHA:3220, very frequent)
- LAMB3 (laminin subunit beta 3): amelogenesis imperfecta type 1A (OMIM:104530, 1/2)
- BRF1 (BRF1 general transcription factor IIIB subunit): cerebellar-facial-dental syndrome (OMIM:616202, 6/6); Cerebellar-facial-dental syndrome (ORPHA:444072, very frequent)
- LRP6 (LDL receptor related protein 6): tooth agenesis, selective, 7 (OMIM:616724, 6/28); Oligodontia (ORPHA:99798, occasional)
- SMOC2 (SPARC related modular calcium binding 2): dentin dysplasia type I (OMIM:125400, 2/2)
- RAI1 (retinoic acid induced 1): Smith-Magenis syndrome (ORPHA:819, very frequent)
- GREM2 (gremlin 2, DAN family BMP antagonist): Selective Tooth Agenesis 9 (OMIM:617275, 1/7); Oligodontia (ORPHA:99798, occasional)
- WNT10B (Wnt family member 10B): Oligodontia (ORPHA:99798, occasional)
- DKC1 (dyskerin pseudouridine synthase 1): Dyskeratosis congenita (ORPHA:1775, frequent)
- ACD (ACD shelterin complex subunit and telomerase recruitment factor): Dyskeratosis congenita (ORPHA:1775, frequent)
- SUMO1 (small ubiquitin like modifier 1): Oligodontia (ORPHA:99798, occasional)
- CTBP1 (C-terminal binding protein 1): Wolf-Hirschhorn syndrome (ORPHA:280, frequent)
- PAX9 (paired box 9): Oligodontia (ORPHA:99798, occasional)
- IRF6 (interferon regulatory factor 6): Oligodontia (ORPHA:99798, occasional)
- USB1 (U6 snRNA biogenesis phosphodiesterase 1): Dyskeratosis congenita (ORPHA:1775, frequent)
- C1S (complement C1s): Periodontal Ehlers-Danlos syndrome (ORPHA:75392, occasional)
- DLX3 (distal-less homeobox 3): tricho-dento-osseous syndrome (OMIM:190320); Tricho-dento-osseous syndrome (ORPHA:3352, frequent); hypomaturation-hypoplastic amelogenesis imperfecta with taurodontism (OMIM:104510, 1/11)
- EDARADD (EDAR associated via death domain): Oligodontia (ORPHA:99798, occasional)
- FGFR1 (fibroblast growth factor receptor 1): Oligodontia (ORPHA:99798, occasional)
- WRAP53 (WD repeat containing antisense to TP53): Dyskeratosis congenita (ORPHA:1775, frequent)
- TERT (telomerase reverse transcriptase): Dyskeratosis congenita (ORPHA:1775, frequent)
- KCTD1 (potassium channel tetramerization domain containing 1): dental radicular dysplasia (OMIM:621434, 8/9)
- GJA1 (gap junction protein alpha 1): Oculodentodigital dysplasia (ORPHA:2710, occasional); oculodentodigital dysplasia (OMIM:164200, occasional)
- NEK1 (NIMA related kinase 1): Orofaciodigital syndrome type 2 (ORPHA:2751, occasional)
- NSD2 (nuclear receptor binding SET domain protein 2): Wolf-Hirschhorn syndrome (ORPHA:280, frequent)
- IFT43 (intraflagellar transport 43): Cranioectodermal dysplasia (ORPHA:1515, occasional)
- IFT122 (intraflagellar transport 122): Cranioectodermal dysplasia (ORPHA:1515, occasional)
- PARN (poly(A)-specific ribonuclease): Dyskeratosis congenita (ORPHA:1775, frequent)
- LEF1 (lymphoid enhancer binding factor 1): Ectodermal dysplasia 17 with or without limb malformations (OMIM:621224, 1/1)
- WDR19 (WD repeat domain 19): cranioectodermal dysplasia 4 (OMIM:614378, 1/2); Cranioectodermal dysplasia (ORPHA:1515, occasional)
- NHP2 (NHP2 ribonucleoprotein): Dyskeratosis congenita (ORPHA:1775, frequent)
- PEX1 (peroxisomal biogenesis factor 1): Deafness-enamel hypoplasia-nail defects syndrome (ORPHA:3220, very frequent)
- EDA (ectodysplasin A): X-linked hypohidrotic ectodermal dysplasia (OMIM:305100); Oligodontia (ORPHA:99798, occasional)
- NELFA (negative elongation factor complex member A): Wolf-Hirschhorn syndrome (ORPHA:280, frequent)
- CTC1 (CST telomere replication complex component 1): Dyskeratosis congenita (ORPHA:1775, frequent)

Genes in whose patients this phenotype was looked for and not seen (1):
- ENAM (enamelin): amelogenesis imperfecta type 1C (OMIM:204650, 0/3)
